GO term: high-density lipoprotein particle assembly
Species: Mus musculus
Database: Gene Ontology annotations
Description: The non-covalent aggregation and arrangement of proteins and lipids to form a high-density lipoprotein particle.
Identifier: GO:0034380
Synonyms: HDL assembly
Parent terms: is a plasma lipoprotein particle assembly
Aspect: biological process
Evidence codes: IBA biological aspect of ancestor; IEA electronic annotation; IMP mutant phenotype; ISO sequence orthology; ISS sequence or structural similarity

Genes annotated directly (6):
- Abca1 (ATP-binding cassette, sub-family A member 1): involved in, IEA; ISO
- Abca7 (ATP-binding cassette, sub-family A member 7): involved in, ISS; ISO
- Apoa1 (apolipoprotein A-I): involved in, IEA; ISO
- Apoa2 (apolipoprotein A-II): involved in, IEA; ISO
- Apoe (apolipoprotein E): involved in, ISS; IEA; ISO
- Apom (apolipoprotein M): involved in, IMP PMID:15793583; IBA
